Organism: Rattus norvegicus
Source: miEAA, Published specific tissue mature

microRNAs (6):
- rno-miR-216b-5p
- rno-miR-217-5p
- rno-miR-760-5p
- rno-miR-3546
- rno-miR-666-5p
- rno-miR-216a-5p

microRNA set: Pancreas
